Organism: Homo sapiens
Source: Probes & Drugs

Targets (5):
- CYP1A2 (cytochrome P450 family 1 subfamily A member 2): biochemical pActivity 5.01
- CYP2C9 (cytochrome P450 family 2 subfamily C member 9): biochemical pActivity 5.64
- CYP2D6 (cytochrome P450 family 2 subfamily D member 6 (gene/pseudogene)): biochemical pActivity 5.89
- CHRM4 (cholinergic receptor muscarinic 4): cellular pActivity 7.51
- CYP3A4 (cytochrome P450 family 3 subfamily A member 4): biochemical pActivity 6.47

Compound: PD243309
